Organism: Rattus norvegicus
Source: Alliance of Genome Resources disease annotations
Evidence codes: IEA electronic annotation

Associated genes (2):
- Pde4d (phosphodiesterase 4D): implicated via orthology, IEA based on PDE4D (Hsa)
- Prkar1a (protein kinase cAMP-dependent type I regulatory subunit alpha): implicated via orthology, IEA based on PRKAR1A (Hsa), Prkar1a (Mmu)

Disease: acrodysostosis
A dysostosis that results in shortening of interphalangeal joints located in hand or located in foot along with mental deficiency.
Identifier: DOID:14669
Synonyms: acrodysplasia; Arkless-Graham syndrome; Maroteaux-Malamut syndrome; nasal hypoplasia-peripheral dysostosis-mental retardation syndrome; peripheral dysostosis; peripheral dysostosis-nasal hypoplasia-mental retardation (PNM) syndrome
Parent terms: is a intellectual disability; is a dysostosis; is a osteochondrodysplasia
